Organism: Saccharomyces cerevisiae S288C
Source: Alliance of Genome Resources disease annotations
Evidence codes: IEA electronic annotation; IMP mutant phenotype; ISS sequence or structural similarity

Associated genes (1):
- BCS1 (bifunctional AAA family ATPase chaperone/translocase BCS1): implicated via orthology, IEA based on BCS1L (Hsa), Bcs1l (Mmu) | implicated, IMP PMID:31435670; ISS based on BCS1L (Hsa) PMID:31435670

Disease: GRACILE syndrome
A mitochondrial disorder characterized by fetal growth restriction, aminoaciduria, cholestasis, iron overload, lactocidosis, and early death that has material basis in homozygous or compound heterozygous mutation in the BCS1L gene on chromosome 2q35.
Identifier: DOID:0111455
Synonyms: Fellman disease; Fellman syndrome; Finnish lactic acidosis with hepatic hemosiderosis; Finnish Lethal Neonatal Metabolic Syndrome; FLNMS; growth delay-aminoaciduria-cholestasis-iron overload-lactic acidosis-early death syndrome
Parent terms: is a autosomal recessive disease; is a hemosiderosis; is a cholestasis; is a syndrome; is a lactic acidosis; is a mitochondrial metabolism disease; is a Renal Aminoacidurias; is a Fetal Growth Retardation
